# contractile vacuole organization

Organism: Dictyostelium discoideum
Source: Gene Ontology annotations
Aspect: biological process
Evidence codes: IDA direct assay; IGI genetic interaction; IMP mutant phenotype

A process that is carried out at the cellular level which results in the assembly, arrangement of constituent parts, or disassembly of a contractile vacuole. A specialized vacuole that fills with water from the cytoplasm and then discharges this externally by the opening of contractile vacuole pores.

Genes annotated directly (23):
- lvsA (BEACH domain-containing protein): acts upstream of or within, IMP PMID:11872142; IGI with DDB_G0280955 PMID:18636095
- mhcA (myosin II heavy chain): involved in, IMP PMID:19843280
- vwkA (Alpha kinase family protein): involved in, IMP PMID:19843280
- ap1b1 (adaptor-related protein complex 1, beta 1 subunit): acts upstream of or within, IMP PMID:22050483
- mgp1 (Cdc15/Fes/CIP4 domain-containing protein): acts upstream of or within, IGI with mgp2 PMID:18334553; IMP PMID:18334553
- DDB_G0280955 (RabGAP/TBC domain-containing protein): involved in, IMP PMID:18636095
- sodC (superoxide dismutase): involved in, IDA PMID:33118157
- xacA (RhoGAP domain-containing protein): acts upstream of or within, IMP PMID:11285226
- clmA (ANTH domain-containing protein): acts upstream of or within, IMP PMID:19692567
- cpnA (copine A): involved in, IMP PMID:32351039
- phgA (RabGAP/TBC domain-containing protein): acts upstream of or within, IMP PMID:10369671
- patA (P-type ATPase): acts upstream of or within, IMP PMID:40706150
- rab14 (Rab GTPase): acts upstream of or within, IMP PMID:8898366
- rab11A (Rab GTPase): acts upstream of or within, IMP PMID:11686306
- rab8A (Rab GTPase): acts upstream of or within, IGI with DDB_G0280955 PMID:18636095
- pcp (hypothetical protein): acts upstream of or within, IMP PMID:23938384
- Dd5P4 (RhoGAP domain-containing protein): acts upstream of or within, IMP PMID:31216233
- cap (cyclase associated protein): acts upstream of or within, IMP PMID:16138906
- lvsD (BEACH domain-containing protein): acts upstream of or within, IGI with DDB_G0280955 PMID:18636095
- cpnD (copine D): acts upstream of or within, IMP PMID:41993478
- vmp1 (TMEM49 family protein): acts upstream of or within, IMP PMID:18550798
- mgp2 (Cdc15/Fes/CIP4 domain-containing protein): acts upstream of or within, IGI with mgp1 PMID:18334553
- cnrF (EF-hand domain-containing protein): involved in, IMP PMID:24335649

Identifier: GO:0033298
Synonyms: contractile vacuole organisation
Parent terms: is a vacuole organization; is a vesicle organization
